Organism: Candida albicans SC5314
Source: Gene Ontology annotations
Aspect: cellular component
Further genes annotated only to more specific terms: 732
Evidence codes: IBA biological aspect of ancestor; IDA direct assay; IEA electronic annotation; IMP mutant phenotype; ISM sequence model; ISS sequence or structural similarity; NAS non-traceable author statement

Genes annotated directly (216):
- CAALFM_C303070WA: located in, ISS PMID:19055746 | is active in, IBA
- GIT1: located in, IEA; ISS PMID:19055746 | is active in, IBA
- KER1: located in, ISS PMID:15289560
- CAALFM_C108610CA: located in, ISS PMID:12760852
- CAN1: located in, ISS PMID:7725800 | is active in, IBA
- SNQ2: located in, ISS PMID:16254441
- FRE10: located in, ISS PMID:10978273
- PMT6: located in, IEA; ISS PMID:10809683
- SSY1: located in, IEA; ISS PMID:14871944 | is active in, IBA
- HGT7: located in, ISS PMID:19055746
- CAALFM_C601520WA: located in, ISS PMID:19055746
- CCC2 (Cu(2+)-transporting P-type ATPase): located in, ISS PMID:12067343; IEA | is active in, IBA
- CAALFM_CR08200CA: located in, IEA; ISS PMID:16254441
- CHS7 (Chs7p): located in, ISS PMID:16079341
- NAG4: located in, ISS PMID:11298769; ISS PMID:12076781; ISS PMID:19055746; ISS PMID:12589826
- TRP5: located in, IDA PMID:16534748
- CAALFM_C202580WA: located in, ISS PMID:19055746
- CAALFM_C701510WA: located in, ISS PMID:19055746 | is active in, IBA
- MDR1 (Mdr1p): located in, ISS PMID:19055746; IEA; ISS PMID:8031026
- POR1: located in, IDA PMID:16534748
- SAP9: located in, IDA PMID:16269404
- YOR1: located in, IEA; ISS PMID:16254441
- HSP90 (Hsp90 family chaperone): located in, IDA PMID:16534748
- HGT14: located in, IEA; ISS PMID:19055746 | is active in, IBA
- QDR2: located in, ISS PMID:19055746
- DFI1: located in, IDA PMID:28483525; IDA PMID:20384695
- YST1: located in, IDA PMID:9579059
- SMP3: located in, ISS PMID:15470093
- CAALFM_CR01220WA: located in, ISS PMID:19055746 | is active in, IBA
- DCK1: located in, IDA PMID:20444104
- RHD1: located in, ISS PMID:12388749
- CDR2: located in, NAS PMID:15273122; ISS PMID:9043118
- CAALFM_CR09390CA: located in, ISS PMID:19055746
- NAG6: located in, ISS PMID:11298769
- CAALFM_C305380WA: located in, ISS PMID:19055746 | is active in, IBA
- HST6 (ATP-binding cassette alpha-factor transporter): located in, IEA; ISS PMID:16254441 | is active in, IBA
- FLU1: located in, ISS PMID:19055746; ISS PMID:11065353
- RPL4B: located in, IDA PMID:16534748
- OPT1 (oligopeptide transporter): located in, ISS PMID:9043116
- CAALFM_C202310WA: located in, IDA PMID:16534748
- HGT19: located in, ISS PMID:19055746 | is active in, IBA
- RTA3: located in, NAS PMID:15273122
- CHS4: located in, ISS PMID:10439400
- CAALFM_CR01340WA: located in, ISS PMID:19055746
- CAALFM_C110710CA: located in, ISS PMID:19055746 | is active in, IBA
- KIS2: located in, ISS PMID:15890650
- RPL16A: located in, IDA PMID:16534748
- CDR4: located in, ISS PMID:9767132
- NUO2: located in, IDA PMID:16534748
- MLT1: located in, ISS PMID:16254441
- AQY1: located in, ISS PMID:11746601
- ROA1: located in, ISS PMID:16254441
- PET9: located in, IDA PMID:16534748
- CAALFM_CR09700WA: located in, ISS PMID:19055746 | is active in, IBA
- CAALFM_C402510WA: located in, ISS PMID:19055746
- NUC2: located in, IDA PMID:16534748
- HGT6: located in, IDA PMID:16534748; ISS PMID:19055746
- CAALFM_C106510CA: located in, ISS PMID:19055746
- MNT1: located in, IDA PMID:16534748
- GPI13: located in, ISS PMID:12101300
- CAALFM_C301610WA: located in, IDA PMID:16534748
- NDH51: located in, IDA PMID:16534748
- CAALFM_C202570WA: located in, ISS PMID:19055746
- TPO3: located in, ISS PMID:19055746
- CDR11: located in, IEA; ISS PMID:16254441
- CSP37: located in, IDA PMID:7658300; ISS PMID:9244249
- CAALFM_C404230WA: located in, ISS PMID:19055746 | is active in, IBA
- CIP1: located in, ISS PMID:9571636
- PMT1: located in, ISS PMID:9694829
- CAALFM_C702000CA: located in, ISS PMID:19055746 | is active in, IBA
- HGT8 (Hgt8p): located in, ISS PMID:19055746
- HGT16: located in, IEA; ISS PMID:19055746 | is active in, IBA
- ADP1: located in, IEA; ISS PMID:16254441 | is active in, IBA
- CAALFM_C503940CA: located in, ISS PMID:19055746
- YCF1: located in, IEA; ISS PMID:16254441
- DAL5: located in, ISS PMID:19055746
- CAALFM_C404980WA: located in, IEA; ISS PMID:19055746
- BIG1: located in, IDA PMID:16552067
- GDA1: located in, ISS PMID:12455990 | is active in, IBA
- SSA2: located in, IDA PMID:16534748
- ATG9: located in, ISS PMID:17185534
- GPI7: located in, ISS PMID:12101300
- HGT17: located in, ISS PMID:19055746; IEA | is active in, IBA
- QDR1: located in, ISS PMID:19055746
- GIT4: located in, IEA; ISS PMID:19055746
- HGT2 (Hgt2p): located in, ISS PMID:19055746 | is active in, IBA
- ECM33: located in, IDA PMID:16534748
- GPI19: located in, IDA PMID:20576690
- CAALFM_C404250WA: located in, ISS PMID:19055746
- LMO1: located in, IDA PMID:20444104
- QCR2: located in, IDA PMID:16534748
- SIT1: located in, ISS PMID:19055746
- CAALFM_C403700WA: located in, ISS PMID:19055746
- ITR1: located in, IEA; ISS PMID:19055746 | is active in, IBA
- MAL31: located in, IEA; ISS PMID:19055746 | is active in, IBA
- NAG3: located in, ISS PMID:11298769; ISS PMID:12076781; ISS PMID:19055746; ISS PMID:12589826
- RAC1: located in, IDA PMID:20444104
- ABG1: located in, ISS PMID:15947201
- HOL2: located in, ISS PMID:19055746
- DAL9: located in, ISS PMID:19055746
- CDC42: located in, IMP PMID:12455975; ISS PMID:12455975
- TNA1: located in, ISS PMID:19055746
- FTR1: located in, ISS PMID:10807578
- FGR22: located in, ISS PMID:11378898
- SEO1: located in, ISS PMID:19055746 | is active in, IBA
- IFU5 (WW domain-containing protein IFU5): located in, NAS PMID:15273122
- MCD4: located in, IEA; ISS PMID:12101300
- TPO2: located in, ISS PMID:19055746
- CAALFM_C704160WA: located in, ISS PMID:19055746 | is active in, IBA
- UFE1: located in, IEA; ISS PMID:12471444
- CAALFM_C406910WA: located in, IEA; ISS PMID:16254441 | is active in, IBA
- MDL2: located in, ISS PMID:16254441
- VHT1: located in, ISS PMID:19055746
- HGT13: located in, IEA; ISS PMID:19055746 | is active in, IBA
- ROT1: located in, ISS PMID:15470097
- GIT2: located in, IEA; ISS PMID:19055746 | is active in, IBA
- GPR1 (Gpr1p): located in, ISS PMID:15302825
- RPL6: located in, IDA PMID:16534748
- CAALFM_C110200CA: located in, ISS PMID:19055746
- GSC1: located in, ISS PMID:9209021
- CAALFM_C406140CA: located in, ISS PMID:19055746
- CAALFM_CR10770WA: located in, ISS PMID:19055746 | is active in, IBA
- HGT1: located in, IDA PMID:30697200; ISS PMID:19055746 | is active in, IBA
- CAALFM_C603540WA: located in, ISS PMID:19055746
- FGR2: located in, ISS PMID:19055746 | is active in, IBA
- HGT12: located in, ISS PMID:19055746 | is active in, IBA
- DFG16: located in, ISS PMID:15879523
- CHS1: located in, NAS PMID:2140148
- PXA1: located in, ISS PMID:16254441; IEA
- HGT9: located in, IEA; ISS PMID:19055746 | is active in, IBA
- CAALFM_C106980CA: located in, ISS PMID:19055746
- HXT5: located in, IEA; ISS PMID:19055746 | is active in, IBA
- CAALFM_C703050WA: located in, ISS PMID:10870107
- PMA1 (H(+)-exporting P2-type ATPase): located in, IDA PMID:16534748; IEA
- CHS8 (Chs8p): located in, ISS PMID:14516767
- HGT18 (Hgt18p): located in, IEA; ISS PMID:19055746 | is active in, IBA
- SPT23: located in, IDA PMID:16415349
- CAALFM_C701990CA: located in, ISS PMID:19055746 | is active in, IBA
- PHO84: located in, IEA; ISS PMID:19055746
- CRP1: located in, ISS PMID:10940034 | is active in, IBA
- HGT3: located in, IEA; ISS PMID:19055746 | is active in, IBA
- MDL1: located in, IEA; ISS PMID:16254441
- CDR3: located in, IEA; ISS PMID:9393682
- HGT10: located in, IEA; ISS PMID:19055746 | is active in, IBA
- CAALFM_C109220WA: located in, ISS PMID:19055746
- GPT1: located in, IEA; ISS PMID:11284011
- GSL2: located in, ISS PMID:9209021
- FTR2 (Ftr2p): located in, ISS PMID:10807578
- ERG11: located in, IDA PMID:16534748; IDA PMID:10393548
- SGE1: located in, IEA; ISS PMID:19055746
- HGT5: located in, IEA; ISS PMID:19055746 | is active in, IBA
- RPS5: located in, IDA PMID:16534748
- TPO4: located in, IEA; ISS PMID:19055746
- HOL4: located in, ISS PMID:19055746
- DAL7: located in, ISS PMID:19055746 | is active in, IBA
- HSX11: located in, ISS PMID:11443131 | is active in, IBA
- RSR1: located in, ISS PMID:9308185
- EFT2: located in, IDA PMID:16534748
- LYS2: located in, ISS PMID:9560434
- NUP: located in, ISS PMID:9802205
- CAALFM_C602650CA: located in, ISS PMID:19055746
- CAALFM_CR00420WA: located in, ISS PMID:19055746 | is active in, IBA
- SUR7: located in, ISM PMID:18799621
- CAALFM_CR06790CA: located in, ISS PMID:19055746 | is active in, IBA
- CSH3: located in, ISS PMID:14756779
- CAALFM_C307850WA: located in, ISS PMID:11561286; ISS PMID:19055746
- SCS7: located in, IDA PMID:16534748; IEA
- CAALFM_C503470CA: located in, ISS PMID:19055746
- HGT20: located in, IEA; ISS PMID:19055746 | is active in, IBA
- SKN1 (Skn1p): located in, ISS PMID:9079924
- MNT2: located in, ISS PMID:15519997
- CDR1: located in, NAS PMID:15273122; IDA PMID:17924650; IEA; ISS PMID:16254441
- ALI1: located in, IDA PMID:16534748
- CAALFM_C601400WA: located in, IEA; ISS PMID:19055746
- HGT4: located in, IEA; ISS PMID:19055746 | is active in, IBA
- GSL1: located in, ISS PMID:9209021
- TRK1: located in, IDA PMID:15485849; IEA
- IHD1: located in, ISS PMID:12388749
- MNN9: located in, ISS PMID:10601199
- DAL8: located in, ISS PMID:19055746
- CAALFM_CR10140WA: located in, IDA PMID:16534748; IEA | is active in, IBA
- MNN26: located in, IDA PMID:16534748
- MSS4: located in, IDA PMID:12055293
- RHD3: located in, ISS PMID:12388749
- CNH1: located in, ISS PMID:10832630
- RER2 (ditrans,polycis-polyprenyl diphosphate synthase): located in, IDA PMID:24875421
- SPC3: located in, ISS PMID:15300682
- GAP1: located in, IEA; ISS PMID:12949183 | is active in, IBA
- NGT1: located in, ISS PMID:19055746
- MNS1: located in, IDA PMID:19057825; IEA | is active in, IBA
- CAALFM_C601870CA: located in, ISS PMID:19055746
- CAALFM_C109210CA: located in, ISS PMID:19055746
- PLC2: located in, ISS PMID:11378898
- ARE2: located in, ISS PMID:15184069
- CAALFM_CR04620CA: located in, ISS PMID:19055746
- JEN2 (Jen2p): located in, ISS PMID:19055746
- PMT2: located in, IDA PMID:16534748
- ENO1 (phosphopyruvate hydratase): located in, IDA PMID:7658300
- CAALFM_CR09830WA: located in, ISS PMID:19055746
- CAALFM_C703040WA: located in, ISS PMID:10870107
- CAALFM_C112930CA: located in, IEA; ISS PMID:19055746 | is active in, IBA
- PHB1: located in, IDA PMID:16534748
- ATP2: located in, IDA PMID:16534748
- CPH2: located in, IDA PMID:26342020
- CAALFM_C303440CA: located in, ISS PMID:19055746
- GIT3: located in, IEA; ISS PMID:19055746
- JEN1 (Jen1p): located in, ISS PMID:19055746
- DAL52: located in, ISS PMID:19055746
- KRE6 (beta-glucan synthesis-associated protein): located in, ISS PMID:9079924
- ATM1: located in, IEA; ISS PMID:16254441
- RUT1: located in, ISS PMID:19055746
- SEC20: located in, IDA PMID:12471444; ISS PMID:11114899
- CAALFM_C101750WA: located in, ISS PMID:19055746
- CAALFM_C209280CA (uncharacterized protein): located in, ISS PMID:19055746 | is active in, IBA
- CAALFM_CR04760CA: located in, ISS PMID:19055746
- QDR3: located in, ISS PMID:19055746

Genes annotated directly: located in, IEA | is active in, IBA (40):
CAALFM_CR01260WA, AAP1, CAALFM_C204750WA, ALG7, CAALFM_C201340WA, PUT4, CAALFM_C200540WA, CAALFM_C112580WA, CAALFM_CR06230WA, AGP2, HIP1, CAALFM_C106000WA, NCR1, CAALFM_C210720CA, GNP1, CAALFM_C207760WA, CAALFM_C113130CA, CAALFM_C202490CA, GNP2, CAALFM_C700630CA, CAN2, VPS34, CAALFM_C113490CA, CAALFM_CR03580CA, GAP2,
PEP1, GNP3, GAP5, CAN3, CAALFM_C108800WA, CAALFM_C104980CA, GAP6, CAALFM_C703590CA, CAALFM_CR03730CA, HAK1, CAALFM_C100830WA, CAALFM_C406440CA, CAALFM_CR10640WA, AGP3, LYP1

Genes annotated directly: located in, IEA (206):
CAALFM_C500140CA, CAALFM_C109020WA, CAALFM_C604550CA, BIO5, MNT3, HNM4, XUT1, CM_00250W, CAALFM_CR01320CA, CAALFM_C206440CA, FCY2, VCX1, CAALFM_C100090WA, CAALFM_C104200CA, YDC1, CAALFM_C102000WA, CAALFM_C200550WA, STE2, CAALFM_CR09570WA, CCH1, CAALFM_C112920CA, FRP5, CAALFM_C106270WA, CAALFM_CR07160CA, CAALFM_C504150CA,
PMC1, CAALFM_C603800CA, SMF12, EPT1, TPO5, CAALFM_C406770WA, CAALFM_C502990WA, CAALFM_C306710WA, DUR35, SSO2, AXL2, OLE1, CM_00230W, CAALFM_C305280CA, PHO91, CAALFM_C105280WA, CAALFM_C703800WA, MCP1, ENA2, CAALFM_C208700CA, ERG28, ECM3, PHO87, ENA21, ATO6,
MRV2, CDC50, FCY23, ARR3, GPI1, CAALFM_C300210CA, PXA2, HNM1, CAALFM_C502040WA, CLA4, GPI2, PHM5, OLE2, ZRT3, ZRT101, CAALFM_C302030WA, ATO10, RCE1, CM_00240W, CAALFM_C601880WA, C1_09950C_A, SMF11, CAALFM_C306750WA, EMP46, MRV5,
MRS2, FCY21, CAALFM_C200420WA, CAALFM_C307350WA, CAALFM_CR07480WA, CAALFM_C303230CA, UGA6, RHB1, CAALFM_C103490WA, LEM3, VAM3, SSU1, CAALFM_C111600WA, PHO89, KTR2, CAALFM_C102410CA, CAALFM_C702470CA, PTR2, CAALFM_C403710CA, PTR22, SPO75, CAALFM_C404090CA, KEX2, SYG1, CAALFM_C306420CA,
TIP1, CAALFM_C206430CA, CAALFM_C604370WA, CAALFM_C304720CA, ATO9, CAALFM_C301940CA, HSP31, FUR4, CAALFM_C701950WA, MNN10, TLG2, CAALFM_C301950CA, CAALFM_C500330CA, CM_00220W, FRP6, ATO2, CAALFM_C701600WA, DRS2, ZRC1, CAALFM_C402460WA, SFT2, CAALFM_C209870WA, DAL4, SDH4, CAALFM_C601780CA,
CAALFM_CR04280CA, CAALFM_C207810WA, CAALFM_C113690CA, CAALFM_C111010CA, RBD1, RAS2, CAALFM_CR04730WA, FEN12, RTA4, PMP3, DUR7, CAALFM_C200700WA, SUL2, CAALFM_C304360WA, ATO1, DUR32, SLN1, GPI14, MUP1, CAALFM_C106860WA, ATO7, FEN1, CAALFM_C100100CA, DES1, CAALFM_C400680WA,
LAG1, CAALFM_C105120WA, DUR4, PHB12, CAALFM_CR01630CA, KTR4, NIK1, CAALFM_C112530CA, CM_00340W, CAALFM_C300390WA, CAALFM_C601120CA, ERG4, CAALFM_C501880CA, NEO1, CAALFM_C601130WA, CTR2, MID1, CAALFM_C700270WA, NHX1, TVP18, CAALFM_C105010CA, ERG24, MNN11, CAALFM_C406370CA, SEC34,
ALR1, FCY24, DNF3, CAALFM_C202790CA, ATP5, CAALFM_CR10600CA, IMP1, CAALFM_CR02630CA, CAALFM_C107210CA, PHO112, PEP12, STE3, CDS1, NUF2, VTI1, MNR2, CAALFM_CR00990WA, UGA4, CAALFM_C504620CA, SLP2, SMF13, EMP70, ATO5, PMP5, LAC1,
ZRT2, CAALFM_C207580WA, ISC1, PMR1, IMP2, CAALFM_C203910CA

Genes annotated directly: is active in, IBA (74):
ALP1, ANT1, ATG15, BEM2, CAALFM_C100310WA, CAALFM_C100410CA, CAALFM_C101840CA, CAALFM_C103050WA, CAALFM_C103750WA, CAALFM_C108680CA, CAALFM_C108860CA, CAALFM_C109980CA, CAALFM_C113280CA, CAALFM_C114020WA, CAALFM_C200750WA, CAALFM_C201190CA, CAALFM_C202820CA, CAALFM_C209570CA, CAALFM_C302870CA, CAALFM_C303110WA, CAALFM_C303980CA, CAALFM_C305430WA, CAALFM_C306950WA, CAALFM_C406230CA, CAALFM_C501470CA,
CAALFM_C503260CA, CAALFM_C504950CA, CAALFM_C600230WA, CAALFM_C601480WA, CAALFM_C601560WA, CAALFM_C702010CA, CAALFM_C702140WA, CAALFM_CR01490CA, CAALFM_CR07470WA, COB, CUP5, DAP1, DIP5, DNM1, DPP1, DPP2, DPP3, ECS2, FAA2, FAA2-1, FAA2-3, FAA21, FLC1, FLC2, FLC3,
GAP4, INP51, INP52, KAR2, LPT1, MYO2, OBPA, OPT8, OSH4, PIKA, PST1, PST2, PST3, RDI1, SGT2, SLD1, SNG3, SNG4, SNL1, VMA11, VMA7, VPS1, VPS3, YCP4

GO term: membrane
A lipid bilayer along with all the proteins and protein complexes embedded in it and attached to it.
Identifier: GO:0016020
Parent terms: is a cellular anatomical structure
Child terms with annotated genes: prospore membrane (18); plasma membrane (547); clathrin-coated pit (5); outer membrane (31); extrinsic component of membrane (9); organelle membrane (502); phagophore assembly site membrane (7); ascus membrane (1); nuclear outer membrane-endoplasmic reticulum membrane network (151); coated membrane (32); prospore membrane leading edge (1); side of membrane (17); plasma membrane region (20); membrane protein complex (261); membrane microdomain (12)
